Organism: Mus musculus
Source: Gene Ontology annotations
Aspect: biological process
Evidence codes: IEA electronic annotation; ISO sequence orthology

Genes annotated directly (1):
- Tshr (thyroid stimulating hormone receptor): involved in, IEA; ISO

GO term: thyroid-stimulating hormone signaling pathway
A G protein-coupled receptor signaling pathway initiated by thyroid-stimulating hormone (thyrotropin) binding to its receptor on the surface of a target cell, and ending with the regulation of a downstream cellular process, e.g. transcription.
Identifier: GO:0038194
Synonyms: thyrotropin signaling pathway; TSH signaling pathway
Parent terms: is a G protein-coupled receptor signaling pathway
